spermatogenic failure 54
Drosophila melanogaster, Alliance of Genome Resources disease annotations

A spermatogenic failure characterized by male infertility due to oligoteratoasthenozoospermia, with markedly reduced sperm counts and severely reduced or absent sperm motility that has material basis in homozygous or compound heterozygous mutation in the CATIP gene on chromosome 2q35.

Identifier: DOID:0112335
Synonyms: SPGF54
Parent terms: is a autosomal recessive disease; is a spermatogenic failure
Evidence codes: IEA electronic annotation

Associated genes (1):
- CG13243 (uncharacterized protein): implicated via orthology, IEA based on CATIP (Hsa)
